Organism: Candidozyma auris
Source: Gene Ontology annotations
Aspect: molecular function
Evidence codes: IEA electronic annotation

Genes annotated directly (1):
- B9J08_004745: enables, IEA

GO term: UDP-galactose transmembrane transporter activity
Enables the transfer of a UDP-galactose from one side of a membrane to the other. UDP-galactose is a substance composed of galactose in glycosidic linkage with uridine diphosphate.
Identifier: GO:0005459
Parent terms: is a pyrimidine nucleotide-sugar transmembrane transporter activity
